G protein-coupled UTP receptor activity
Bos taurus, Gene Ontology annotations

Combining with a nucleotide and transmitting the signal to a heterotrimeric G-protein complex to initiate a change in cell activity, activated by UTP.

Identifier: GO:0045030
Parent terms: is a G protein-coupled pyrimidinergic nucleotide receptor activity
Aspect: molecular function
Evidence codes: IBA biological aspect of ancestor; IEA electronic annotation

Genes annotated directly (3):
- P2RY6 (pyrimidinergic receptor P2Y6): enables, IBA; IEA
- P2RY4 (pyrimidinergic receptor P2Y4): enables, IBA; IEA
- P2RY2 (purinergic receptor P2Y2): enables, IBA
